# transcription preinitiation complex

Organism: Arabidopsis thaliana
Source: Gene Ontology annotations
Aspect: cellular component
Evidence codes: IBA biological aspect of ancestor

A protein-DNA complex composed of proteins binding promoter DNA to form the transcriptional preinitiation complex (PIC), the formation of which is a prerequisite for transcription.

Genes annotated directly: part of, IBA (10):
PBRP XPB1 pBRP2 AT4G10680 MEE65 XPB2 AT3G10330 TFIIB AT2G45100 AT4G35540

Identifier: GO:0097550
Synonyms: DNA-templated transcriptional preinitiation complex; transcriptional pre-initiation complex; transcriptional preinitiation complex
Parent terms: is a protein-DNA complex
